Disease: brain small vessel disease 3
Species: Homo sapiens
Database: Rat Genome Database disease ontology annotations
Description: A brain small vessel disease characterized by impaired basement membrane morphology resulting in increased fragility of cerebral blood vessels and an increased risk of intracranial bleeds of variable severity that has material basis in homozygous or compound heterozygous mutation in the COLGALT1 gene on chromosome 19p13.11.
Identifier: DOID:0112315
Synonyms: BSVD3; COLGALT1-RELATED CONDITION
Parent terms: is a autosomal recessive disease; is a brain small vessel disease
Evidence codes: IAGP association of genotype and phenotype

Genes annotated directly (1):
- COLGALT1 (collagen beta(1-O)galactosyltransferase 1): IAGP from ClinVar; IAGP from OMIM; IAGP from ClinVar PMID:25741868; 1 more
